Reduced leukocyte N-sulfoglucosamine sulfohydrolase activity
Homo sapiens, Human Phenotype Ontology gene annotations

Concentration or activity of N-sulfoglucosamine sulfohydrolase as measured in leukocytes is below the limits of normal.

Identifier: HP:4000193
Synonyms: Reduced leukocyte N-sulphoglucosamine sulphohydrolase activity
Parent terms: is a Abnormal leukocyte enzyme concentration or activity

Genes with this phenotype in their diseases (1):
- SGSH (N-sulfoglucosamine sulfohydrolase): mucopolysaccharidosis type 3A (OMIM:252900)
